Gene list: hsa-miR-4748
Species: Homo sapiens
Database: Harmonizome dataset TargetScan Predicted Nonconserved microRNA Targets
Link: http://www.targetscan.org/cgi-bin/targetscan/vert_70/targetscan.cgi?mirg=hsa-miR-4748
Set type: microRNA
Association: target gene-microRNA associations predicted using nonconserved miRNA seed sequences
Measurement: association by computational motif search

Genes (426):
UGT8, RUFY3, SPIDR, DNAJA3, ST3GAL4, CLEC2B, ZP1, FBXO28, FERMT1, ZSWIM2, FOSL1, FLVCR2, KALRN, DEUP1, NOX5, MARCHF7, TCP11L2, TADA1, KLK7, ZSCAN25, SFT2D2, SLA, ELOVL5, NACC2, TMEM106B,
APOBEC3G, CTSS, NOP58, GSK3B, NEBL, TMEM14C, ZNF140, B3GALNT1, COL14A1, CLDN12, GM2A, THAP2, NEXN, PCDHB4, HKDC1, BORCS7, GBP6, NCAM1, KDM1B, OTX1, CDC42, HHEX, EOMES, KLHDC9, ANKRD13C,
NHSL1, TSPAN13, PAG1, MORC3, CCDC34, DMRT2, WDHD1, KCNH8, PLXND1, CKAP2L, L3MBTL1, SRSF11, DDX52, PTGIR, PRDM2, SNF8, AKAP8L, SLC39A4, RPUSD3, H2AZ2, SH3RF1, CXCL5, TUBB1, UTY, HPCAL4,
LCE1A, C5, LSM14B, PPP2R5A, PTHLH, MEDAG, LINC03040, SLC46A1, NREP, GRAMD2B, SHOC2, DIAPH1, IKBIP, CHN2, TPP2, ABCD4, NAAA, TSFM, ZHX3, ANAPC13, UTRN, CHUK, LANCL3, RNF180, CCDC47,
CDIN1, SFRP1, KRIT1, LARP4B, SMU1, TPX2, SEC24A, ZNF75A, ESYT3, SCN5A, PLCG1, NME9, GLYAT, FRMD3, TCHP, LIPA, PRSS12, TBC1D9B, ZNF462, ACOT7, FAM170A, MLX, UCMA, ARLN, MARCHF1,
CAAP1, SLC15A2, LILRB2, ZNF117, LCA5, ICE2, FNDC3A, MIS18BP1, PPME1, ZNF34, CARD18, ZNF483, EYA1, ZNF765, NSD2, SPRYD4, PABIR3, DLG3, EXTL2, NAT1, ZNF22-AS1, SLC5A3, CTCFL, DOCK7, RNF207,
CPLANE1, PHLDB2, STK26, DCC, CDK2AP1, ABCB10, DISC1, CELF4, DYRK3, GAL, ZNF468, IRAK4, RBL1, PAH, POU4F1, ZNF737, NCAPG, MCOLN3, RTN1, CTSV, HERC4, KIAA1217, ZNF107, TOR1AIP2, PTPRQ,
XKR4, SESTD1, ENPP6, KIF23, ZNF614, PTGES, ZNF479, GLOD5, NAALADL2, TTC8, ZNF732, UCK1, CYP26B1, GET1, SP100, GABPB1, RBM8A, ITGB4, DDX60L, KCNJ13, BBS7, PTP4A2, RAG2, MRPL58, CNDP1,
NDUFS1, UBXN10, FKBP5, SLC6A1, G6PC2, NPL, SPOPL, DMAC1, ORC4, PM20D2, GIN1, RPP30, RAB4A, ZNF780B, UBE2E2, DCUN1D4, IL7, PDZRN4, NEDD1, C1QTNF2, TRIM36, ZNF266, ZNF675, GABRG2, HEPACAM2,
GOLGA6L1, OARD1, ANK2, GOLGA6L6, ENDOU, KIR2DL4, CYP26A1, NUTM2D, GJB4, ADAM2, ZFP82, WDR36, CD209, PDX1, MPZ, SULT2A1, MCMDC2, OPHN1, ARAP2, PLEKHG4B, ZNF177, RAB29, UBE2G2, AMER2, GAD1,
NFIB, EPS15, SHF, SPART, EFNA4, MAGI1, FHL5, RPL30, TTLL4, PCDH1, CYP3A5, VTA1, ZNF746, ZNF559-ZNF177, NDFIP2, ZNF492, ENC1, MED23, POM121C, TSPAN6, ZNF208, ORC2, FUBP3, SIGLEC9, ZNF28,
H3-5, ZNF98, HPS3, MIPOL1, NECAB1, SORCS1, FBXL7, NKX3-1, PTGER3, LY6K, ANAPC1, ANGPTL1, SLC16A1, SLC35E1, LIG3, ZNF782, ATG13, GPR137C, DCUN1D2, POLR2K, PURA, SLCO2A1, ULBP1, LOC643802, CD83,
MT1F, BCL7A, CCN4, CRIPAK, SKIC3, GDAP2, APOBEC4, PDP2, MAOA, C19orf12, MTRR, SELENOI, ERBIN, UQCRB, IGF2BP2, KHDRBS1, TIA1, SPZ1, ZNF676, NME5, POM121, C9orf40, WSB1, LCN12, ABRAXAS1,
ALDH3B2, OSBPL1A, MMD, GINS4, HMOX1, PCYT1B, TMEM212, DNAJC25, POLR1D, RTL8B, GAPT, ATP10D, PLAC8L1, TRMT13, GLIPR2, TP63, STAT1, SLC35A5, ABHD10, FRYL, HTRA4, SGCG, PITPNB, ZNF716, B3GNT5,
GIMAP8, TIRAP, CNPY2, PSIP1, HLF, EIF4G3, CYTIP, PTPRJ, SFTPB, TSBP1, RAD51B, INSM2, GNA14, CCBE1, MBP, NHERF2, MOGS, EHMT1, SARDH, ZNF813, NAPB, IMPG1, SNX3, TJP2, SRPRA,
CRISP3, CD38, SLC6A20, KCNG3, NEO1, MCHR2, PATE2, ABCB8, TLE1, PAK3, ZNF302, SLC12A3, ADPRH, CDH6, BMF, MCTP2, SGTB, CZIB, FOXG1, TCF12, USP2, CT45A5, NRG4, GRPEL1, MPP7,
MYH10, GRM5, NCAPG2, INIP, DNM3, KANSL1L, ZNF254, MT2A, GREB1, COL10A1, ICA1, PTPRF, CRHBP, LMOD1, CEP68, SGPL1, KLHDC10, KRTAP4-12, ZNF701, TRPA1, LRRC58, OSBPL3, CDKN2B, FTO, AKR1C2,
YWHAH
